Transcription factor: Runx1 (runt related transcription factor 1) (part 7 of 9)
Species: Mus musculus
Database: UniBind robust binding sites
Method: ChIP-seq peaks with a well-placed motif match, within 1000 bases of a transcription start site; from most of the collection's experiments

Genes with a site, most supported first, continued:
Epha4, Rnf228, Sgpp2, ENSMUSG00000099561, ENSMUSG00000113084, Gpr55, Ngef, Gm15374, 1700067G17Rik, Drc11, 4930434B07Rik, Gm36970, ENSMUSG00000103978, Espnl, Or6b2, Pask, Gm18666, Gm37140, ENSMUSG00000103348, Serpinb12, Serpinb8, Dsel, Cfap221, Dbi, 3110009E18Rik,
C1ql2, Thsd7b, Gm29427, Yod1, Gm37084, F730311O21Rik, Cntn2, Lrrn2, Sox13, Gm28441, Gm1627, Gm26783, Gm37949, ENSMUSG00000054412, Tnnt2, ENSMUSG00000104509, ENSMUSG00000097448, Gm37124, Gm37632, 2310009B15Rik, Brinp3, Hmcn1, Nmnat2, Gm38009, Gm25588,
Mr1, BC034090, Gm5532, Nphs2, Gm37648, Cryzl2, Sec16b, Brinp2, Astn1, Gm37873, Gm22357, Ankrd45, Tex50, Tnfsf18, ENSMUSG00000066752, Gorab, Selp, ENSMUSG00000103383, Rcsd1, ENSMUSG00000103242, Gm16565, Gm7626, Ildr2, Fam78b, Gm16701,
Gm6345, ENSMUSG00000099119, ENSMUSG00000098965, Gm7804, Dusp23, Ifi205, Rgs7, Kmo, Gm17966, Gm15423, Zbtb18, Gm37280, Gm16564, Lin9, ENSMUSG00000054135, Fbxo28, Gm37069, Tlr5, Gm37800, C130074G19Rik, Gm38251, A730004F24Rik, ENSMUSG00000097925, Rcor3, Lamb3,
Gm38118, Plxna2, Gm37783, Gm38036, Mir3962, Cd46, ENSMUSG00000099208, Gm21781, Ulbp1, Zc3h12d, Ust, Gm48324, ENSMUSG00000111888, ENSMUSG00000019865, Vta1, Gm26577, Gm33619, Taar4, Taar6, Enpp3, Samd3, Lama2, Nkain2, Calhm5, Mfsd4b2,
Mettl24, Gpr6, Pam16l, Gm48065, Popdc1, Gpx4-ps2, Gm47017, Gm18120, ENSMUSG00000112843, Rfx6, Vgll2, Slc35f1, Gm47917, ENSMUSG00000112327, LOC100504180, Sh3rf3, Micu1, ENSMUSG00000077090, Cdh23, Gm36750, ENSMUSG00000093573, ENSMUSG00000104762, Npffr1, Gm28447, Col13a1,
Neurog3, Gm32255, Slc16a9, Ube2d1, Adora2a, Ggt1, Vpreb3, Gm5134, Zfp280b, LOC139637955, Col6a2, Krtap10-34, Krtap10-31, Cfap410, Gm47976, Mir6908, Mir6911, Apc2, 2310011J03Rik, Onecut3, Gm49322, Lingo3, Tjp3, Gm48551, ENSMUSG00000076228,
Gm16106, BC025920, Eid3, Aldh1l2, ENSMUSG00000112326, Timp3, 1700113H08Rik, Slc5a8, Slc17a8, Nedd1, Snrpf, 4933408J17Rik, Gm48126, Gm35722, Gm36997, Ppfia2, Gm29674, ENSMUSG00000112706, Trhde, ENSMUSG00000084865, Ptprb, Kcnmb4os1, D630029K05Rik, Gm32141, 4933411E08Rik,
ENSMUSG00000112470, Gns, Gm48878, Gm48877, Gm36208, Os9, Kif5a, Stat6, Cnpy2, Gm26347, Gm31793, Gm11947, ENSMUSG00000084310, Mir3060, Gm11032, Zmat5, Uqcr10, Cabp7, Ykt6, Camk2b, Tmed4, Gm22123, Gm11978, ENSMUSG00000083075, Igfbp3,
Vwc2, ENSMUSG00000073145, Vstm2a, 8430419K02Rik, Gm16140, Gm12026, Gm23582, Otx1, Gm12052, ENSMUSG00000085167, Bcl11a, Gm12094, Gm12107, Efcab9, Gm12111, Tlx3, Gm12116, 4930469K13Rik, ENSMUSG00000085090, Tenm2, Gabra1, Ccnjl, ENSMUSG00000092889, Gm37695, ENSMUSG00000086686,
ENSMUSG00000083017, Nipal4, Garin3, Timd2, Rasgef1c, Gm12194, Gm12205, ENSMUSG00000049427, Hand1, Gm12247, Or2t43, Rnf187, H2bc27, Gjc2, ENSMUSG00000108457, Med9, Med9os, Flii, Kcnj12, Tnfrsf13b, Slc47a2, Zfp287, Fbxw10, Myocd, Dnah9,
Gm12296, Rcvrn, Mfsd6l, Hes7, Alox12b, Gucy2e, Kcnab3os, Spem2, Clec10a, Gm12315, Gp1ba, Gm12319, Trpv1, Mir6926, Gm28180, Dph1, ENSMUSG00000087059, Rph3al, ENSMUSG00000024205, Tmigd1, Blmh, Slc6a4, Gm45027, Gm10277, ENSMUSG00000085941,
5730455P16Rik, Tmem98, Asic2, ENSMUSG00000109297, ENSMUSG00000098995, Slfnlnc, ENSMUSG00000064856, Ca4, Tbx4, Smg8, Mir142b, Mir142, Elobl, Gm22534, Tob1, Wfikkn2, Epn3, Rsad1, Samd14, Igf2bp1, Gm29202, Ube2z, Hoxb8, ENSMUSG00000075589, Hoxb2,
Hoxb1, Skap1, ENSMUSG00000075586, ENSMUSG00000081249, Pnpo, ENSMUSG00000047988, Psmb3, Ppp1r1b, Erbb2, Grb7, Ikzf3, ENSMUSG00000085955, Gm22059, Gm12359, Casc3, ENSMUSG00000064491, Top2a, Krtap4-2, Krtap4-7, Krtap16-1, Fkbp10, Hspb9, Hcrt, Mlx, Tubg2,
Ccr10, ENSMUSG00000086347, LOC666331, Mpp3, Adam11, Wnt9b, Crhr1, Marchf10, Cyb561, Gm9910, Kcnh6, Prr29, Gm11714, Helz, ENSMUSG00000059706, ENSMUSG00000086078, ENSMUSG00000082544, Gm11670, ENSMUSG00000086733, Gm11684, Map2k6, Gm11674, Sstr2, Cpsf4l, Cdr2l,
ENSMUSG00000085072, Nup85, Sphkos, Gm34418, ENSMUSG00000054418, Pgs1, Gm11762, Rptoros, Gm11766, ENSMUSG00000093075, Gcgr, ENSMUSG00000084983, Pycr1, Ccdc57, Gm26520, Gm17541, Wdcp, Kcns3, Rad51ap2, Platr19, Nbas, Lratd1, ENSMUSG00000113930, Gm18114, Gm48607,
Gm48606, Kcnf1, Atp6v1c2, Gm49697, ENSMUSG00000112975, Cys1, Rnf144a, Mir6538, Dcdc2c, Gm31333, Alkal2, Prkar2b, ENSMUSG00000112865, Gm48264, ENSMUSG00000112795, Nrcam, Gm48182, Prkd1, ENSMUSG00000112412, Npas3, Gm20403, Insm2, Nkx2-1, Gm24233, Lrfn5,
4930404H11Rik, Sertad4b-ps, ENSMUSG00000046580, Arg2, Gm5654, Gm30025, ENSMUSG00000112701, Ccdc177, Slc8a3, Rgs6, Acot2, Acot1, ENSMUSG00000113475, Acot6, Prox2, Flvcr2, Ift43, ENSMUSG00000088403, Ngb, Gm48873, ENSMUSG00000113617, Ston2, ENSMUSG00000064412, Gm48015, Gm20682,
Gm47207, Gm40557, Gm48585, ENSMUSG00000097160, Gm37019, Unc79, Prima1, ENSMUSG00000055271, Gm47650, Bdkrb2, Bdkrb1, Gm15208, ENSMUSG00000097847, Dlk1, Gm34785, Mir1247, Dio3os, Dio3, Gm48248, Coa8, Bag5, Ighd1-1, Ighv14-4, Gm54637, ENSMUSG00000102587,
ENSMUSG00000103254, ENSMUSG00000102364, ENSMUSG00000095519, Ighv1-78, Dnah11, Calml3, Calm4, Akr1c12, Gm47450, ENSMUSG00000088609, Gm47405, Ryr2, ENSMUSG00000097806, A530046M15Rik, Trgj4, Pgbd1, ENSMUSG00000085788, H3c11, Gm11333, H2bc8, H2ac8, ENSMUSG00000104771, Gm22330, Wrnip1, Serpinb1a,
1110046J04Rik, ENSMUSG00000114708, Gm47731, ENSMUSG00000100022, Gm47751, Riok1, Cage1, ENSMUSG00000114525, ENSMUSG00000114491, Gm26688, Mak, Gm10790, Tbc1d7, ENSMUSG00000113492, ENSMUSG00000088203, A330033J07Rik, Barx1, Phf2, ENSMUSG00000086889, Cenpp, Nol8, Gm48052, Fbxw17, ENSMUSG00000091383, ENSMUSG00000106200,
S1pr3, Ror2, Sptlc1, Gm48550, ENSMUSG00000080454, Sncb, Pcbd2, Tifab, Gm47104, Cxcl14, Ntrk2, ENSMUSG00000021557, ENSMUSG00000114526, Gm48500, Gm3604, ENSMUSG00000095876, Gm49359, Zfp934, Zfp1008, ENSMUSG00000095020, ENSMUSG00000113637, Gm47583, Gm47585, Gm47194, Zfp369,
Zfp459, Zfp874b, Gm48894, ENSMUSG00000044081, Zfp65, Gm48593, ENSMUSG00000113909, ENSMUSG00000114038, Irx4, ENSMUSG00000090004, Gm31219, Mef2c, Gm47635, Thbs4, Gm48287, Otp, Pde8b, Crhbp, Gm48138, Fam169a, ENSMUSG00000097932, Naip2, Gtf2h2, Cd180, ENSMUSG00000114422,
ENSMUSG00000109853, Mier3, Gm47479, Fgf10, ENSMUSG00000086709, Gm47336, ENSMUSG00000072723, Gm26661, Gm8396, Dnase1l3, Fezf2, Gm6773, ENSMUSG00000083606, Nudt13, ENSMUSG00000114937, Anxa7, Gm47920, ENSMUSG00000098609, 4933413J09Rik, Erc2, Wnt5a, Lrtm1, Cacna2d3, ENSMUSG00000114553, Mustn1,
Itih1, Ogdhl, ENSMUSG00000115523, Npy4r, Gm49202, Gm49012, Nrg3, Sh2d4b, Gm17173, Gm48917, Gm10371, Gm49132, Gm49137, 4930538L07Rik, Gm49303, Gm49307, Pnp2, Gm49038, Ang2, ENSMUSG00000115827, Gm8586, Tox4, Rab2b, Trav6n-6, Trav14n-3,
Trav4-3, Gm43434, Traj42, Traj15, Traj14, Psmb11, Gm49130, Jph4, Gm8894, Fitm1, Gm15932, Tgm1, Mcpt-ps1, Ctsg, Atp12a, Amer2, ENSMUSG00000115627, 1700109G14Rik, Prss55, Mir3078, Fbxo16, Gm21451, Xpo7, Gfra2, Gm16549,
Lpar6, Gm49200, ENSMUSG00000115092, Enox1, Dnajc15, Mtrf1, ENSMUSG00000093684, Gm9748, Gm41231, ENSMUSG00000115762, Mir6390, Tgds, Sox21os1, ENSMUSG00000077661, Uggt2, ENSMUSG00000097903, Gm5089, 2610035F20Rik, Ccdc152, ENSMUSG00000077737, Osmr, C1qtnf3, ENSMUSG00000115017, ENSMUSG00000115840, Gm49215,
ENSMUSG00000115063, Erich5, Rgs22, Polr2k, Mir8097, Gm34150, Gm16136, Gm15941, Gm35019, ENSMUSG00000115547, Lrp12, Pkhd1l1, Gm19303, Col14a1, Gm49257, Has2, Gm22488, Zfp572, Gm2682, Pvt1, ENSMUSG00000098998, ENSMUSG00000115693, Mroh5, Gsdmd, Naprt,
ENSMUSG00000089396, ENSMUSG00000115332, Gm49413, Slc39a4, Vps28, ENSMUSG00000116413, Apol8, Txn2, Ift27, Gm49694, Pvalb, Kcnj4, Nptxr, ENSMUSG00000088219, Enthd1, A430088P11Rik, Septin3, Naga, Sult4a1, Parvg, Gm22890, Shisal1, Ribc2, Smc1b, Pkdrej,
Cerk, ENSMUSG00000086424, Mapk11, Mapk8ip2, Abcd2, Cntn1, Gm49173, ENSMUSG00000095638, Slc38a4, Or11m3, Snora2b, Gm49442, Dnajc22, Kcnh3, Gm35853, Krt18, Igfbp6, Espl1, Gm49479, Pfdn5, Hoxc13, Hoxc10, Hoxc9, Hoxc8, Gtsf1,
Ppp1r1a, Glycam1, ENSMUSG00000085048, Nagpa, Tmem114, Grin2a, Tnp2, Gm11172, ENSMUSG00000116274, Nde1, Gm7748, Ypel1, 2610318N02Rik, Serpind1, Scarf2, Klhl6, ENSMUSG00000088049, Mir1224, Thpo, Gm49607, Senp2, ENSMUSG00000116847, Crygs, ENSMUSG00000084439, Gm49518,
Gm18896, Cldn1, Gm1968, Hes1, Gm49756, ENSMUSG00000116617, Gm46560, Gm536, ENSMUSG00000083903, Gm26769, Parp9, Dtx3l, Cd86, Lsamp, Gm49734, ENSMUSG00000062284, ENSMUSG00000087066, 4930542D17Rik, Gm29686, Rpl24, Gm28037, Tmem45a, Gm15839, Col8a1, Ftdc2,
Pros1, Gm9584, Robo2, Samsn1, Gm49570, Grik1, ENSMUSG00000116553, Gm49727, A930006K02Rik, Gm49626, Gm49625, Ifnar1, Dnajc28, ENSMUSG00000116589, Gm31641, Mx1, Fam3b, Gm49797, Gm41517, Zdhhc14, ENSMUSG00000068120, Tmem181a, 4930452A19Rik, Agpat4, ENSMUSG00000089525,
Mrgprh, Smoc2, ENSMUSG00000116940, Mir99b, Mir125a, Spaca6, ENSMUSG00000092799, Mirlet7e, Gm7531, Zfp51, Gm49691, Zfp948, ENSMUSG00000098210, Zfp945, Gm7912, Mmp25, Mir5125, Prss41, Prss21, Abca17, Rab26, ENSMUSG00000117423, ENSMUSG00000080342, Tsc2, Nthl1,
Msrb1, Prss34, ENSMUSG00000117437, Wfikkn1, Nhlrc4, Mir3083, Gm49793, ENSMUSG00000086485, Gm49801, Fance, ENSMUSG00000066170, ENSMUSG00000097714, Clpsl2, ENSMUSG00000117050, Pi16, Glp1r, ENSMUSG00000118295, Wdr4, Gm50103, Gm50108, Rps2-ps8, Cryaa, Gm50225, Gm30571, H2-K2,
BC051537, H2-Ab1, Pbx2, Ager, Tnxb, C4b, 1110038B12Rik, Gm25744, Sapcd1, Ly6g6c, D17H6S53E, Gm20522, Lta, Mir6974, Gm25128, ENSMUSG00000093921, H2-T23, ENSMUSG00000092374, Ptchd4, Tnfrsf21, Adgrf1, Adgrf5, Tdrd6, ENSMUSG00000117217, Gm16172,
Dlk2, Rpl7l1, n-R5s28, Trem1, Treml6, Trem2, Apobec2, Mocs1, Gm20540, Gm41600, Gm5094, Plin4, Plin3, Tubb4a, C3, Nudt12, Gm18138, Tmem200c, Gm38593, Gm20703, ENSMUSG00000081492, Gm18068, Xdh, Rasgrp3, Gm10190,
ENSMUSG00000117375, Rpl21-ps7, Gm37549, Gm19696, ENSMUSG00000117393, ENSMUSG00000117486, Gm4832, Gtf2a1l, Gm50064, Gm18526, Cetn1, Colec12, Gata6os, Mir1901, ENSMUSG00000117573, ENSMUSG00000117536, Gm53018, Dsg2, Asxl3, ENSMUSG00000086287, Gm7701, Gm5969, Brd8dc, Gfra3, C330008A17Rik,
Pfdn1, Sra1, Cd14, Zmat2, Pcdhac2, Pcdhga1, Gm37118, Pcdhga5, Pcdhgc3, BC037039, Pcdhgc5, Gm38182, Gm50122, Kctd16, Lars1, Scgb3a2, Kcnn2, ENSMUSG00000118074, ENSMUSG00000046487, Ticam2, Lvrn, Arl14epl, Gm50366, Ndst1, Cd74,
Slc6a7, Csf1r, ENSMUSG00000093026, ENSMUSG00000097324, Htr4, Piezo2, Gm50354, Gm50353, ENSMUSG00000118101, ENSMUSG00000118163, Pmaip1, Mc4r, Mc5r, ENSMUSG00000088144, Lipg, Pard6g, Gm7447, ENSMUSG00000118244, Kcng2, D330025C20Rik, ENSMUSG00000117870, Gm50292, Galr1, Gm50347, Gm50204,
Gal, Rad9a, Gm30082, Syt12, Gm54420, Slc29a2, ENSMUSG00000118263, 4930481A15Rik, Gm31166, Ovol1, ENSMUSG00000117861, Ltbp3, ENSMUSG00000098865, ENSMUSG00000098543, Map4k2, Slc22a12, Mir6990, ENSMUSG00000081596, ENSMUSG00000114220, Gm36913, Gm50346, Mir6993, Vwce, Cd6, AW112010,
Ms4a20, Ms4a4d, Gm15962, Or10w1, Trpm6, Rorb, Gm41821, Gm50310, Pgm5, Foxd4, Gm50373, Il33, Gm26046, Gm29946, Gm50239, Lipa, Ifit1bl1, Slc16a12, Gm50173, Rpp30, Btaf1, ENSMUSG00000114796, 4933411K16Rik, Crtac1, Pyroxd2,
ENSMUSG00000118236, Gm24400, Tlx1, ENSMUSG00000100417, Wbp1l, As3mt, Ina, Calhm1, Gm19557, Mir8090, Gm16298, Gm16299, ENSMUSG00000117827, Tdrd1, Shtn1, Gm13185, Sephs1, Phyh, ENSMUSG00000062319, Taf3, ENSMUSG00000103570, Gm13261, ENSMUSG00000083900, Gm37881, Hacd1,
Ptf1a, Ptf1aos, Gm13343, Mir3967, Nxph2, Noxa1, Sapcd2, Npdc1, Ptgds, Gm25541, Gm13421, Gbgt1, Mir3088, Gm13385, ENSMUSG00000089597, Mir219a-2, Mir219b, ENSMUSG00000088348, Mir6997, Gm32316, Asb6, Hmcn2, Prdm12, ENSMUSG00000085224, Lamc3,
Dpm2, Eng, Mir8093, Nron, ENSMUSG00000086904, Mapkap1, ENSMUSG00000083533, Gltd3, Gm43761, Gm13446, ENSMUSG00000106994, Gm27197, Nr5a1, ENSMUSG00000087164, ENSMUSG00000082508, Nr6a1, Gm13474, Gm13477, ENSMUSG00000098566, ENSMUSG00000085357, ENSMUSG00000087701, Gm13522, Gm13535, Gm13572, Itgb6,
Slc38a11, Mir6337, Scn9a, Sp5, Slc25a12, Dlx1, Gm13663, 6430710C18Rik, Sp9, Lnpk, ENSMUSG00000087205, Hoxd12, Hoxd11, Gm28309, Gm13652, ENSMUSG00000100303, ENSMUSG00000086813, Ift70b, Ift70a2, Pde11a, Fkbp7, Gm13684, Ctnnd1, Btbd18, ENSMUSG00000085471,
Mdk, Mir6999, Creb3l1, Prdm11, Gm10804, Ext2, ENSMUSG00000085417, Gm13876, A930018P22Rik, Hipk3, Wt1, Wt1os, Paupar, BB218582, Kcna4, Nutm1, Grem1, Gjd2, Gjd2os, G630016G05Rik, ENSMUSG00000086328, ENSMUSG00000103562, Rad51, Gm14137, Rhov,
Gm14207, Zfp106, Gm14978, Ckmt1, Myef2, ENSMUSG00000087056, Ctxn2, ENSMUSG00000053615, Secisbp2l, Galk2, Mal, Gm14010, Il1bos, Gm24451, Cpxm1, Mir6973b, Siglec1, Hspa12b, Cenpb, Smox, Slc23a2, Gm14051, Crls1, Gm14104, Fermt1,
ENSMUSG00000086384, Insm1, Nkx2-4, ENSMUSG00000086509, Foxa2, Gm25866, Syndig1, 3300002I08Rik, Rspo4, Trib3, ENSMUSG00000093306, ENSMUSG00000079001, Snta1, 2310005A03Rik, Ncoa6, Myl9, 5730471H19Rik, ENSMUSG00000080880, D630003M21Rik, Sack1d, Emilin3, ENSMUSG00000087129, Stk4, Slpi, Zfp334,
Slc13a3, Gm11461, ENSMUSG00000083661, ENSMUSG00000087684, Ripor3, Gm14236, Sall4, Gm11011, Cyp24a1, Dok5, ENSMUSG00000081344, ENSMUSG00000093160, Rab22a, Ppp4r1l-ps, ENSMUSG00000099106, Gm14399, Gm14325, Sycp2, Ntsr1, Chrna4, Gm52976, Zfhx4, Gm22074, Ralyl, ENSMUSG00000102215,
Ca2, Cyp7b1, ENSMUSG00000102699, Crh, Nlgn1, ENSMUSG00000074664, Tnfsf10, Mir466q, ENSMUSG00000085702, Actrt3, Gm37123, Ccdc39, ENSMUSG00000106584, Gm42692, Gm42693, Il2, 4930594O21Rik, ENSMUSG00000106441, 1700017G19Rik, 6430590A07Rik, Pcdh18, ENSMUSG00000102895, Gm38200, Gm37261, Gm38132,
Trpc4, Gm5641, Smad9, Gm42842, ENSMUSG00000088570, ENSMUSG00000036381, P2ry13, ENSMUSG00000102564, Gm34240, Mfsd1, ENSMUSG00000037096, Gm3513, Npy2r, Lrat, Rbm46os, ENSMUSG00000102595, Tlr2, Tmem154, Fcrl2, Sh2d2a, Prcc, Crabp2, Gpatch4, Gm3764, Bglap,
ENSMUSG00000103304, Rit1, Mir92b, Dpm3, ENSMUSG00000086389, She, Jtb, S100a5, Crct1, Lce1m, Them4, Them5, ENSMUSG00000084058, Psmb4, Lysmd1, Scnm1, Mrps21, C920021L13Rik, Aph1a, Gm20633, H3c14, ENSMUSG00000087759, Igsf3, Slc22a15, A230001M10Rik,
Ppm1j, Inka2, Gm43329, Cimap3, ENSMUSG00000106093, Chil5, Gm38244, Cym, Rbm15, Alx3, Sypl2, ENSMUSG00000105961, Sort1, Gm12523, Taf13, Gm43097, Gm17954, ENSMUSG00000105729, Dbt, Dpyd, Gm43300, Gm5710, Fnbp1l, Prss12, ENSMUSG00000105784,
Tram1l1, Arsj, ENSMUSG00000105116, Gm42525, Gm43697, ENSMUSG00000104579, Hadh, Gm22322, Manba, Gm5281, ENSMUSG00000106439, Ddit4l, 1110002E22Rik, Gm43724, Gm43446, Gipc2, ENSMUSG00000097293, ENSMUSG00000105023, 1810013D15Rik, Cth, Tmem68, Tgs1, Mos, Penk, ENSMUSG00000085996,
ENSMUSG00000085295, ENSMUSG00000083023, Ca8, Triqk, Gm11874, Prdm13, Gm11927, Cnr1, ENSMUSG00000082367, Gm12366, Lingo2, Topors, ENSMUSG00000094959, Mir5123, Gm25010, Cimip2b, Or13c7b, Pax5, Tomm5, ENSMUSG00000087383, Anp32b, Gm12425, ENSMUSG00000080850, Pgap4, n-R5s185,
Klf4, Epb41l4b, Gng10, Ptbp3, ENSMUSG00000046145, Zfp37, Gm11209, Zfp618, Orm2, Tnc, Frmd3, Lurap1l, ENSMUSG00000087540, ENSMUSG00000086293, Cer1, Gm24884, Elavl2, Cyp2j9, ENSMUSG00000085710, Foxd3, Alg6, Gm12709, Gm12726, Cimap2, Ssbp3,
Lrp8os3, Zyg11a, Txndc12, Dmrta2, ENSMUSG00000085256, Elavl4, Gm12830, Foxd2os, Cyp4x1, Cyp4x1os, Cyp4b1-ps2, Atpaf1, Lrrc41, Uqcrh, Lurap1, Gm25137, Btbd19, ENSMUSG00000108127, Ccdc24, Ipo13, Hyi, Mpl, Or13p4, Gm37817, ENSMUSG00000083679,
Oxct2a, ENSMUSG00000087307, ENSMUSG00000084757, Rspo1, Gm32371, Dnali1, Tfap2e, Dlgap3, Gjb3, Tlr12, Zfp362, Sync, Tssk3, Fam229a, ENSMUSG00000073753, E330017L17Rik, Tinagl1, Serinc2, ENSMUSG00000080615, Gm12999, ENSMUSG00000087911, Gpatch3, Lin28a, Gm13061, Zpld2,
Zfp593, Slc30a2, Ncmap, Mir700, Rcan3, Myom3, Zbtb40, 1700037C06Rik, Gm13001, ENSMUSG00000089199, ENSMUSG00000078519, Camk2n1, Akr7a5, Slc66a1, Gm52956, ENSMUSG00000083404, Aldh4a1, Mir7020, Igsf21, ENSMUSG00000095878, Gm13074, Ctrc, Gm29367, Tnfrsf1b, ENSMUSG00000082334,
Gm13168, Gm13142, ENSMUSG00000082779, ENSMUSG00000082248, Draxin, Fbxo6, Gm23318, Slc2a5, ENSMUSG00000087094, ENSMUSG00000085787, Hes2, Rnf207, Chd5, ENSMUSG00000090057, Lrrc47, Smim1, Prxl2b, Gabrd, Tmem52, Mrpl20, ENSMUSG00000111895, Lrrd1, ENSMUSG00000105864, Cacna2d1, Rpl31-ps21,
Gm18830, Gm42660, Lrrc17, Reln, Lhfpl3, ENSMUSG00000086697, Gm55896, Asb10, Actr3b, ENSMUSG00000105422, En2, Gm43386, Garem2, 3110082J24Rik, Cimip2c, Slc30a3, Slc5a1, ENSMUSG00000081618, Gm43458, Gm22847, ENSMUSG00000085166, Dok7, Htra3, Gm15650, ENSMUSG00000088707,
Drd5, Gm40293, Gm40292, Nkx3-2, ENSMUSG00000107259, Prom1, ENSMUSG00000072962, Fam184b, 9630001P10Rik, Slc34a2, ENSMUSG00000090642, ENSMUSG00000104868, Gm43840, Gm43628, Lias, Rpl9, Nsun7, Bend4, ENSMUSG00000097840, C330024D21Rik, Gabra2, Zar1, Gsx2, Gm28865, Gm19060,
Mir5098, Ereg, Gm19610, Btc, Stbd1, Sowahb, Gm43144, Fgf5, Mrps18c, Helq, Gm43511, Nkx6-1, Gm25721, Hsd17b11, ENSMUSG00000097877, Gm43423, ENSMUSG00000089628, Ube2d2b, ENSMUSG00000106028, Chfr, Gm43676, Ccdc121rt3, Gm43759, ENSMUSG00000093637, Crybb3,
Gm43353, Mir7229, Svop, Ywhaq-ps2, Gm9936, 4930519G04Rik, Gm13827, Gm13832, Msi1, Gm43231, Srrm4, Gm43637, Nos1, Gm43782, ENSMUSG00000086847, Gm10390, ENSMUSG00000080412, Lhx5, Lhx5as1, Rph3a, Mapkapk5, Adam1a, Gm42878, Tctn1, Gm15846,
Gm10064, Cfap251, Dnah10, ENSMUSG00000106082, Glt1d1, Phkg1, Gusb, Gm43018, Lat2, 9030607J07Rik, Cldn3, Hspb1, ENSMUSG00000092402, ENSMUSG00000090873, Actl6b, Pcolce, Sp110-ps2, Pvrig, ENSMUSG00000106127, Uncx, Gm42424, Gm43704, Gm43037, ENSMUSG00000097559, Nptx2,
Wasf3, 4930573C15Rik, Gm25091, Gm23202, Cdx2, Gm15721, Gm21221, Gm43298, Rfc3, Col1a2, Gm43921, Pon3, Dync1i1, ENSMUSG00000093675, Dlx5, Tac1, Gm43961, Nxph1, D830026I12Rik, ENSMUSG00000098767, Kcnd2, ENSMUSG00000106871, Wnt16, Fezf1, Tmem229a,
Grm8, Tmem209, Ssmem1, Gm37728, Gm43154, Plxna4os1, Plxna4, ENSMUSG00000087613, Stra8, Nup205, Ift56, Gm26008, Gm26833, Clec5a, 5830405F06Rik, Trbv12-3, Trbv14, ENSMUSG00000102988, Trbv29, Trbj1-1, Trbj1-2, Trbd1, Trbv31, Trpv5, Fam131b,
Gm44284, Gm44470, Arhgef5, Gm44731, Nobox, Cntnap2, Rny3, Gm6443, Atp6v0e2, 1700026J14Rik, ENSMUSG00000044867, Tmem176a, Tmem176b, Gm7932, Npy, Mir148a, Hoxaas2, ENSMUSG00000085696, 5730596B20Rik, Mir196b, ENSMUSG00000086427, ENSMUSG00000098484, ENSMUSG00000081872, Jazf1, Tril,
ENSMUSG00000108060, Prr15, Gm24230, Crhr2, Itprid1, Pde1c, Gm45193, Vmn1r22, Vmn1r23, ENSMUSG00000108242, Qrfprl, Gm9728, Igkc, Rpia, Gm44770, Rnf181, 2310069B03Rik, Gm19287, Lbx2, Gm44287, ENSMUSG00000098591, Spr-ps1, Emx1, Nat8f4, Gm44091,
Gm44418, Gm44123, ENSMUSG00000099662, Nup210, Gm44002, Wnt7a, ENSMUSG00000108804, Fgd5, ENSMUSG00000065017, Gpr27, ENSMUSG00000107558, Gxylt2, Gm44169, Cpne9, Rpusd3, Slc6a1, ENSMUSG00000107411, Gm44331, ENSMUSG00000107704, Mkrn2os, Alox5, ENSMUSG00000107434, Lrtm2, ENSMUSG00000108096, Gm44014,
Slc6a13, Slc6a12, Aicda, Gm10420, Clec4a4, C1ra, Gm20531, Gpr162, Pianp, Ing4, Gm44597, Iffo1, 4930417O13Rik, Ltbr, Vwf, Kcna1, Ndufa9, Platr31, Gm38404, Klrb1c, ENSMUSG00000098268, Klrc2, Gm17088, Apold1, Gprc5a,
Pde6h, ENSMUSG00000107567, Eps8, Abcc9, Sox5, ENSMUSG00000086731, ENSMUSG00000108161, ENSMUSG00000063171, Gm29708, Gm20553, Gm5340, Cacng7, Mir935, Gm15929, Gm6855, Shisa7, Gm15510, Rasl2-9, Gm16306, Smim17, Zim1, Zfp954, Gm44697, Zfp329, Zfp110,
Nlrp5-ps, Slc8a2, Npas1, Ap2s1, ENSMUSG00000086533, Meiosin, Mir330, Mark4, Gm45167, Trappc6a, Bloc1s3, Cblc, Zfp109, ENSMUSG00000088354, Irgq, Zfp526, Cyp2s1, Gm46015, ENSMUSG00000108415, Coq8b, ENSMUSG00000108592, Selenov, Mir1964, Gm44872, Zfp260,
Clip3, Prodh2, Igflr1, Haus5, Gm21982, Mir7050, Fxyd7, Fxyd1, ENSMUSG00000104113, Gm12781, Gm37452, AI987944, Gm17102, Zfp976, Klk11, Klk1b11, Gm45135, Clec11a, Shank1, Nr1h2, Gm18256, Fuz, ENSMUSG00000109198, Ap2a1, Rcn3,
Snord35b, Rpl14-ps1, Gm45437, ENSMUSG00000110357, Lmtk3, Myod1, ENSMUSG00000094229, Gm45041, Slc6a5, Nell1, Slc17a6, Magel2, ENSMUSG00000108620, Entrep2, Gm44610, Gm44946, Gm44808, Gm44553, Agbl1, ENSMUSG00000108788, ENSMUSG00000052629, Hapln3, Rlbp1, Mir9-3, Ticrr,
LOC118567517, Mesp2, Gm44951, Gm44949, Nmb, Gm44967, Platr32, Ndufs6b, Bnc1, ENSMUSG00000052779, Sh3gl3, Gm45089, Gm44933, Grm5, Gm25345, Hikeshi, Gm45220, Dlg2, Fam181b, ENSMUSG00000089259, Ints4, Rsf1os1, Gm45591, Gm18959, Il18bp,
Xntrpc, Rnf121, Xndc1, Art5, Or51r1, Or52u1, Cckbr, ENSMUSG00000086414, Or2ag18, Rbmxl2, Syt9, Dennd2b, Gm23100, Gm45819, Irag1, ENSMUSG00000085049, Copb1, Calcb, ENSMUSG00000030664, ENSMUSG00000108650, Gm23229, Ldaf1, ENSMUSG00000109445, Abca14, Mettl9,
ENSMUSG00000053358, 1700025J12Rik, 4933432K03Rik, Scnn1b, Aqp8, Gm17136, Spns1, Nfatc2ip, Gm45141, Sult1a1, Gm44854, ENSMUSG00000000486, Gm45110, Zfp646, Itgax, Hmx3, ENSMUSG00000108478, Insyn2a, 5830432E09Rik, Dpysl4, ENSMUSG00000110115, Kndc1, Sigirr, Muc6, Mir3104,
Krtap5-26, Krtap5-23, ENSMUSG00000066101, Krtap5-21, Gm19094, Krtap5-5, Krtap5-24, Mir675, ENSMUSG00000099143, ENSMUSG00000098816, H19, Gm28821, ENSMUSG00000101360, Slc67a1, Acte1, Shank2, Fgf3, Fgf15, Mrgprf, Gm16180, Pex11g, Zfp358, Gm44776, Timm44, Zfp958,
ENSMUSG00000109056, Nalf1, ENSMUSG00000105098, Gm44714, Gm45592, ENSMUSG00000047935, Atp11a, Mir9768, ENSMUSG00000091443, Dlgap2, ENSMUSG00000083218, ENSMUSG00000098476, Ap3m2, ENSMUSG00000054822, Sfrp1, Mir8108, Gm45267, ENSMUSG00000109674, ENSMUSG00000109869, Gm16793, Lrp13, AI429214, Sgcz, Mtmr7, Mtnr1a,
Tlr3, Gm45542, ENSMUSG00000084954, Helt, ENSMUSG00000100706, ENSMUSG00000110246, Hand2, ENSMUSG00000109697, BC030500, Galntl6, Nek1, Gm7432, Hapln4, Klhl26, Crlf1, Gdf15, Slc5a5, Mrpl34, Ccdc194, Slc27a1, Mir6769b, Zfp617, Cib3, Tmem38a, ENSMUSG00000093276,
Gm45820, Gm2253, Smad1, Gm8079, Hhip, Gm27048, ENSMUSG00000110580, Mir1668, Gm45778, Ier2, Klf1, Get3, Zfp791, Gm45425, Gm18602, Tox3, Gm45463, Gnao1, ENSMUSG00000110524, Mmp15, Gm31518, Cdh11, Gm39234, ENSMUSG00000064494, E2f4,
Plekhg4, Gm45752, Cog8, Nip7, Terf2, Mir7075, ENSMUSG00000102271, Mir3108, Pkd1l3, Marveld3, Fcsk, ENSMUSG00000092671, Ldhd, Gm45789, Adamts18, Gm15655, ENSMUSG00000092818, Cdh13, Atp2c2, Klhl36, Gm38379, Gm37609, Jph3, Gm37497, Gm45893,
Dpep1, ENSMUSG00000097637, Gm15775, Fam89a, Pcnx2, A730098A19Rik, Trpc6, Arhgap42, Gpr83, Vstm5, Slc36a4, Zfp846, ENSMUSG00000097439, Mir199a-1, Zfp872, Dpy19l2, B3gat1, Gm48796, Igsf9b, Opcml, Ntm, Gm47717, ENSMUSG00000097701, Gm31408, Arhgap32,
Fli1, Gm25630, Stt3a, Gm26787, Or8g2, ENSMUSG00000087047, Gm48277, Jhy, Gm48736, ENSMUSG00000111167, Gm20444, Mcam, ENSMUSG00000097617, Gm47255, ENSMUSG00000110972, Abcg4, Upk2, Gm47204, Gm47205, Cxcr5, Treh, BC049987, Gm47239, Cd3d, Gm48720,
Smim35, Tagln, A830035O19Rik, Gm47544, 4930448E22Rik, ENSMUSG00000110767, Zbtb16, Ttc12, Tex12, Gm1715, Exph5, 4930550C14Rik, Gldn, Mir5710, Chrna5, Chrnb4, Scaper, Gm7435, ENSMUSG00000097111, Ulk3, ENSMUSG00000093473, Gm47271, Larp6, I730028E13Rik, Gm7653,
Gm36033, Smad6, Dpp8, Rasl12, Plekho2, Gm10646, C2cd4b, Gm18587, Foxb1, Gm19353, Gm20649, Gm28182, Onecut1, Hmgcll1, Gm26903, Gm27210, Fbxo9, Ooep, Htr1b, Gm39384, Gm48842, Tpbg, ENSMUSG00000056031, Gm47620, Gm10634,
Mthfsl, Bcl2a1d, Gm37560, Gm17944, Adamts7, Zic1, ENSMUSG00000100825, Xrn1, ENSMUSG00000103857, Esyt3, Slc35g2, Ky, ENSMUSG00000100346, Col6a6, ENSMUSG00000086296, AA543401, Sema3b, Camkv, Gm37974, Inka1, Cdhr4, Ip6k1, 4930535L15Rik, ENSMUSG00000103658, Ccdc71,
Lamb2, Slc25a20, Ccdc51, Tma7, Prss46, Gm48007, Tgfbr2, Gm31410, Gm17396, ENSMUSG00000103968, Vill, Xylb, Gm47320, Gorasp1, Ttc21a, Slc25a38, Gm38642, Entpd3, Lyzl4, Zbtb47, ENSMUSG00000097820, Klhl40, Hhatl, Gm49343, Gm47121,
Gm17020, Ezhip, Clcn5, Gm14703, Wdr45, Gm45208, Gata1, Rpl22-ps1, ENSMUSG00000088211, Lancl3, Gm14636, Chst7, Timp1, Klhl13, Gm14523, Lonrf3, Slc25a43, Tmem255a, Phf6, Mospd1, Zfp449, Ints6l, Mmgt1, Eola1, Hmgb3,
Zfp275, Haus7, Pdzd4, Renbp, Mtcp1, Brcc3, Cmc4, ENSMUSG00000083544, ENSMUSG00000083114, ENSMUSG00000080995, Zxdb, Las1l, Eda2r, ENSMUSG00000073051, Rtl5, ENSMUSG00000084142, Rps4x, Nap1l2, Xist, ENSMUSG00000099287, Zdhhc15, 5530601H04Rik, Cox7b, Itm2a, Rps6ka6,
Taf7l, Armcx4, B230119M05Rik, Zcchc18, ENSMUSG00000084086, ENSMUSG00000082011, ENSMUSG00000082031, Psmd10, Atg4a, Irs4, ENSMUSG00000086426, Lhfpl1, Il13ra2, ENSMUSG00000081187, Gm15138, Sat1, ENSMUSG00000055109, Map3k15, Adgrg2, Rai2, Pir, Fancb, Mospd2, Arhgap6, G530011O06Rik,
Eif2s3y, Uty, Gm7341, Gm37587, Oprk1, Alkal1, Gm37489, Rps2-ps2, Gm16284, Mcmdc2, Gm15603, Gm5522, Gm28659, Prdm14, Gm37409, Sbspon, Jph1, Gdap1, Gm25166, Gm45784, Gm28756, Gm15825, Khdc1a, Gm5696, Rims1,
Gm20954, B3gat2, Adgrb3, Gm9884, Mir6342, Khdrbs2, Gm15455, Gm38157, Gm26788, ENSMUSG00000101223, ENSMUSG00000104098, Gm28415, Gm37146, Gm37909, Gm42417, ENSMUSG00000077939, Fam178b, ENSMUSG00000095944, Gm43213, 4930594C11Rik, Gm37309, Gm23722, ENSMUSG00000102471, Rfx8, Il1r2
